# regulation of cell motility (GO:2000145)

Organism: Caenorhabditis elegans
Source: WormEnrichr library GO Biological Process GeneRIF
Set type: genes linked to the term through PubMed papers that mention both

Genes (19):
- adr-2 (Double-stranded RNA-specific adenosine deaminase adr-2)
- cam-1 (Tyrosine-protein kinase receptor cam-1)
- cdc-42 (Cell division control protein 42 homolog)
- ced-10 (Ras-related protein ced-10)
- chdp-1 (Calponin homology domain-containing protein)
- clec-41 (Cubilin)
- daf-16 (Forkhead box protein O)
- glr-1 (Glutamate receptor 1)
- hlh-1 (Myoblast determination protein 1 homolog)
- hsp-12.2 (Heat shock protein Hsp-12.2)
- hsp-90 (Heat shock protein 90)
- lin-17 (Frizzled-4)
- mrck-1 (Serine/threonine-protein kinase mrck-1;non-specific serine/threonine protein kinase)
- npr-9 (Galanin-like G-protein coupled receptor npr-9)
- rab-28 (Ras-related protein Rab-28)
- rde-4 (DRBM domain-containing protein)
- unc-129 (BMP-like protein unc-129)
- unc-130 (Forkhead box protein unc-130)
- vang-1 (Vang-like protein)
